trehalose-phosphatase activity
Candida tropicalis MYA-3404, Gene Ontology annotations

Catalysis of the reaction: alpha,alpha-trehalose 6-phosphate + H2O = alpha,alpha-trehalose + phosphate.

Identifier: GO:0004805
Synonyms: trehalose phosphatase activity
Parent terms: is a sugar-phosphatase activity
Aspect: molecular function
Evidence codes: IEA electronic annotation

Genes annotated directly (1):
- TPS2 (trehalose-phosphatase): enables, IEA
